# response to Gram-negative bacterium

Organism: Homo sapiens
Source: Gene Ontology annotations
Aspect: biological process
Evidence codes: IEA electronic annotation

Any process that results in a change in state or activity of a cell or an organism (in terms of movement, secretion, enzyme production, gene expression, etc.) as a result of a stimulus from a Gram-negative bacterium.

Genes annotated directly (1):
- TNF (tumor necrosis factor): involved in, IEA

Identifier: GO:0140460
Parent terms: is a response to bacterium
